GO term: L-leucine transmembrane transporter activity
Species: Escherichia coli K-12
Database: Gene Ontology annotations
Description: Enables the transfer of L-leucine from one side of a membrane to the other. L-leucine is 2-amino-4-methylpentanoic acid.
Identifier: GO:0015190
Parent terms: is a neutral L-amino acid transmembrane transporter activity; is a L-amino acid transmembrane transporter activity; is a branched-chain amino acid transmembrane transporter activity
Aspect: molecular function
Evidence codes: EXP inferred from experiment; IBA biological aspect of ancestor; IDA direct assay; IMP mutant phenotype

Genes annotated directly (6):
- livM (branched chain amino acid/phenylalanine ABC transporter membrane subunit LivM): enables, EXP PMID:2195019
- livG (branched chain amino acid/phenylalanine ABC transporter ATP binding subunit LivG): enables, EXP PMID:2195019; EXP PMID:2993238
- leuE (leucine exporter): enables, IMP PMID:16098526; IBA
- livH (branched chain amino acid/phenylalanine ABC transporter membrane subunit LivH): enables, EXP PMID:2195019; IMP PMID:323236; IBA
- livF (branched chain amino acid/phenylalanine ABC transporter ATP binding subunit LivF): contributes to, IDA PMID:2195019 | enables, EXP PMID:2195019
- brnQ (branched chain amino acid transporter BrnQ): enables, IMP PMID:4590465; IMP PMID:4945181; IBA
